# mitochondrial complex III deficiency nuclear type 2

Organism: Mus musculus
Source: Alliance of Genome Resources disease annotations
Evidence codes: IEA electronic annotation

A mitochondrial metabolism disease characterized by motor disability, with ataxia, apraxia, dystonia, and dysarthria, associated with necrotic lesions throughout the brain and has material basis in mutation in the TTC19 gene on chromosome 17. It has an autosomal recessive inheritance pattern.

Associated genes (1):
- Ttc19 (tetratricopeptide repeat domain 19): implicated via orthology, IEA based on TTC19 (Hsa), Ttc19 (Dme)

Identifier: DOID:0060351
Synonyms: MC3DN2
Parent terms: is a mitochondrial complex III deficiency
